GO term: calcium channel activity
Species: Gallus gallus
Database: Gene Ontology annotations
Description: Enables the energy-independent facilitated diffusion of a calcium ion through a transmembrane aqueous pore or channel.
Identifier: GO:0005262
Parent terms: is a monoatomic cation channel activity; is a calcium ion transmembrane transporter activity
Child terms with annotated genes: voltage-gated calcium channel activity (30); stretch-activated, monoatomic cation-selective, calcium channel activity (1); store-operated calcium channel activity (8); ligand-gated calcium channel activity (17)
Aspect: molecular function
Evidence codes: IBA biological aspect of ancestor; IEA electronic annotation; ISS sequence or structural similarity; TAS traceable author statement

Genes annotated directly (9):
- ANXA2 (annexin A2): enables, TAS PMID:11696438; IEA
- ANXA5 (annexin A5): enables, TAS PMID:11696438; IEA
- ANXA6 (annexin A6): enables, TAS PMID:11696438; IEA
- GRIN1 (glutamate ionotropic receptor NMDA type subunit 1): contributes to, IEA
- GRIN3B (glutamate ionotropic receptor NMDA type subunit 3B): contributes to, IEA
- PKD1 (polycystin 1, transient receptor potential channel interacting): contributes to, IEA | enables, IEA
- TMCO1 (transmembrane and coiled-coil domains 1): enables, IEA; IBA
- TRPV4 (transient receptor potential cation channel subfamily V member 4): enables, ISS; IBA; IEA
- TRPV6 (transient receptor potential cation channel, subfamily V, member 6): enables, IEA; IBA

Genes annotated directly: enables, IEA (33):
- ANO9 (anoctamin 9)
- ANXA1 (annexin A1)
- ANXA10 (annexin A10)
- ANXA11 (annexin A11)
- ANXA13 (annexin A13)
- ANXA4 (annexin A4)
- ANXA7 (annexin A7)
- ANXA8L1 (annexin A8-like 1)
- CACNA1D (calcium voltage-gated channel subunit alpha1 D)
- GRIN3A (glutamate ionotropic receptor NMDA type subunit 3A)
- ITPR1 (inositol 1,4,5-trisphosphate receptor type 1)
- ITPR2 (inositol 1,4,5-trisphosphate receptor type 2)
- ITPR3 (inositol 1,4,5-trisphosphate receptor type 3)
- LOC101748756 (ryanodine receptor 1-like)
- MCOLN1 (mucolipin 1)
- ORAI1 (ORAI calcium release-activated calcium modulator 1)
- PANX1 (pannexin 1)
- PANX3 (pannexin 3)
- PSEN1 (presenilin 1)
- RYR2 (ryanodine receptor 2)
- RYR3 (ryanodine receptor 3)
- SEC61A1 (Sec61 translocon alpha 1 subunit)
- TMC1 (transmembrane channel like 1)
- TMEM37 (transmembrane protein 37)
- TPCN2 (two pore segment channel 2)
- TRPA1 (transient receptor potential cation channel subfamily A member 1)
- TRPC1 (transient receptor potential cation channel subfamily C member 1)
- TRPC3 (transient receptor potential cation channel subfamily C member 3)
- TRPC4 (transient receptor potential cation channel subfamily C member 4)
- TRPC5 (transient receptor potential cation channel subfamily C member 5)
- TRPC6 (transient receptor potential cation channel subfamily C member 6)
- TRPC7 (transient receptor potential cation channel subfamily C member 7)
- TRPM3 (transient receptor potential cation channel subfamily M member 3)

Genes annotated directly: enables, IBA (14):
- A0A8V0YTN5
- FAIM2 (Fas apoptotic inhibitory molecule 2)
- GHITM (growth hormone inducible transmembrane protein)
- PKD1L2 (polycystin 1 like 2)
- PKD2L2 (polycystin 2 like 2, transient receptor potential cation channel)
- PKDREJ (polycystic kidney disease (polycystin) and REJ homolog (sperm receptor for egg jelly homolog, sea urchin))
- SLC24A1 (solute carrier family 24 member 1)
- SLC24A2 (solute carrier family 24 member 2)
- SLC24A3 (solute carrier family 24 member 3)
- SLC24A4 (solute carrier family 24 member 4)
- SLC24A5 (solute carrier family 24 member 5)
- TMBIM1 (transmembrane BAX inhibitor motif containing 1)
- TMBIM4 (transmembrane BAX inhibitor motif containing protein 4)
- TMBIM6 (transmembrane BAX inhibitor motif containing 6)

Genes annotated directly: enables, IBA; IEA (7):
A0A8V0YTP2, MCU, PKD2L1, TRPM1, TRPV1, TRPV2, TRPV3

Further genes annotated to more specific terms (35):
NCS1, CACNA1A, CACNG4, CACNA2D3, GRM7, TRPM2, CACNA1B, GRIK3, CACNA2D2, MCOLN2, LOC107050029, CACNA1I, CACNA1E, CACNB2, CALHM1, CACNA1F, CACNG1, CACNG2, CACNG3, CACNA1G, CACNB1, CACHD1, CACNA1C, BNIP1, CACNA1S,
GRIN2B, ORAI2, CACNA2D1, CACNB4, P2RX4, CACNA1H, A0A8V0YMA3, STIM2, TMC2, CATSPER4
